translation elongation factor activity
Gallus gallus, Gene Ontology annotations

Functions in chain elongation during polypeptide synthesis at the ribosome.

Identifier: GO:0003746
Parent terms: is a translation factor activity
Aspect: molecular function
Evidence codes: IBA biological aspect of ancestor; IEA electronic annotation; ISS sequence or structural similarity

Genes annotated directly (5):
- TUFM (mitochondrial translation elongation factor Tu): enables, ISS; IBA
- EEF2 (eukaryotic translation elongation factor 2): enables, ISS; IBA
- EEFSEC (eukaryotic elongation factor, selenocysteine-tRNA specific): enables, IBA; IEA
- GTPBP1 (GTP binding protein 1): enables, IBA
- EEF1A1 (eukaryotic translation elongation factor 1 alpha 1): enables, IEA; ISS; IBA

Genes annotated directly: enables, IEA (4):
A0A8V0X0T8, EEF1D, EEF1B2, A0A8V1A944

Genes annotated directly: enables, IEA; IBA (5):
A0A8V0X4V2, EEF1A2, EIF5A, EIF5A2, GFM1
